Disease: Beukes hip dysplasia
Species: Mus musculus
Database: Alliance of Genome Resources disease annotations
Description: An osteochondrodysplasia that is characterized by bilateral dysmorphism of the proximal femur resulting in severe progressive degenerative osteoarthritis of the hip joint in early adulthood that has material basis in heterozygous mutation in UFSP2 on chromosome 4q35.1.
Identifier: DOID:0111367
Synonyms: Beukes familial hip dysplasia; BFHD; BHD; Cilliers-Beighton syndrome; Hip Dysplasia, Beukes Type; premature degenerative osteoarthropathy of hip
Parent terms: is a autosomal dominant disease; is a osteochondrodysplasia; is a Congenital Hip Dislocation
Evidence codes: IEA electronic annotation

Associated genes (1):
- Ufsp2 (UFM1-specific peptidase 2): implicated via orthology, IEA based on UFSP2 (Hsa)
